Organism: Mus musculus
Source: Alliance of Genome Resources disease annotations
Evidence codes: IEA electronic annotation

Associated genes (20):
- Pla2g6 (phospholipase A2, group VI): marker via orthology, IEA based on Pla2g6 (Rno)
- Bdkrb1 (bradykinin receptor, beta 1): implicated via orthology, IEA based on Bdkrb1 (Rno)
- Elane (elastase, neutrophil expressed): implicated via orthology, IEA based on Elane (Rno)
- Il1rn (interleukin 1 receptor antagonist): implicated via orthology, IEA based on IL1RN (Hsa)
- Esr1 (estrogen receptor 1 (alpha)): implicated via orthology, IEA based on Esr1 (Rno)
- Il15 (interleukin 15): implicated via orthology, IEA based on IL15 (Hsa)
- Tnf (tumor necrosis factor): implicated via orthology, IEA based on Tnf (Rno)
- Csf3 (colony stimulating factor 3 (granulocyte)): implicated via orthology, IEA based on CSF3 (Hsa)
- Il1b (interleukin 1 beta): marker via orthology, IEA based on Il1b (Rno)
- Icam1 (intercellular adhesion molecule 1): marker via orthology, IEA based on ICAM1 (Hsa)
- Serpine1 (serine (or cysteine) peptidase inhibitor, clade E, member 1): implicated via orthology, IEA based on SERPINE1 (Hsa)
- Bdkrb2 (bradykinin receptor, beta 2): implicated via orthology, IEA based on Bdkrb2 (Rno)
- Il17a (interleukin 17A): implicated via orthology, IEA based on Il17a (Rno)
- Ccl11 (C-C motif chemokine ligand 11): implicated via orthology, IEA based on Ccl11 (Rno)
- Cxcl2 (C-X-C motif chemokine ligand 2): marker via orthology, IEA based on Cxcl2 (Rno)
- Ptafr (platelet-activating factor receptor): implicated via orthology, IEA based on Ptafr (Rno)
- Nos2 (nitric oxide synthase 2, inducible): marker via orthology, IEA based on Nos2 (Rno)
- Ptgs2 (prostaglandin-endoperoxide synthase 2): implicated via orthology, IEA based on Ptgs2 (Rno)
- Alox5 (arachidonate 5-lipoxygenase): implicated via orthology, IEA based on Alox5 (Rno)
- Anxa1 (annexin A1): implicated via orthology, IEA based on Anxa1 (Rno)

Disease: pleurisy
A pleural disease that is characterized by inflammation of the pleura, the lining of the pleural cavity surrounding the lungs.
Identifier: DOID:10247
Synonyms: pleurisies; pleuritides; pleuritis
Parent terms: is a pleural disease; is a Respiratory Tract Infections
